# MEF2B (myocyte enhancer factor 2B)

Organism: Homo sapiens
Source: ChEA3 tissue library, ovary
Content: genes co-expressed with the factor in samples of this tissue

Co-expressed genes (300):
FGF21, PLA2G3, RBM17P1, AC008694.2, AC104451.2, RP11-494O16.3, COLGALT2, RPS4XP3, AP000648.6, TYRP1, SH3BGR, AP000647.3, PRSS3P4, TRBV26OR9-2, MMRN1, HOXB9, CTD-2160D9.1, DDX43P3, MAP2K6, AC092013.1, ANO3, RP11-776K3.1, RP13-140E4.1, SESN2, CTD-2161E19.1,
UGT3A2, HOXB5, LHX8, RP11-328P23.2, EIF3F, SPRY2, CTC-260E6.2, PLPPR3, TMSB4XP1, FAM171B, GJA1, HGF, RP1-232L22__A.1, MSRB3, MSX2P1, GHC-602D8.2, PSAT1, LBX1, MUC15, RIPPLY2, HOXC10, NCAM2, RP11-272P10.3, RP11-11A9.1, UTF1,
POU1F1, KAZALD1, RP11-12A20.12, RP11-323I15.3, HNRNPA1P71, EIF3LP2, CALHM4, AC010091.1, NR2F1, SUN3, AC055876.1, SYPL2, CTC-493P15.2, TOMM20P4, ZPLD1, PCDH18, CTC-398G3.2, RP11-778J16.2, HOXC6, PCK2, VMO1, TSEN15, AC243734.1, SLC25A21, SPTLC1P2,
EEF2, SERPINF1, PLPP7, FERMT2, SCG2, DDR2, ELOVL4, NKX2-3, RBPMS2, SIX1, TUBB7P, CDC50B, HNRNPA1P55, FZD8, RP11-1134I14.4, RP11-495P10.9, GDF1, LINC01556, LLNLF-173C4.2, PRSS16, PWWP2AP1, CETN4P, SMIM45, RP11-763B22.11, RP11-587D21.1,
UNC93B2, FAM27B, RPL36AP26, HNRNPCP2, HOXB8, TRIB3, SERPINB12, RP11-485O14.1, LIPA, FSTL5, PAX9, HSD17B14, AC006026.9, HMGB3P18, HMGB1P13, ARMCX6, CALCB, RERGL, GGN, CXXC4, ZDHHC20P1, CCR1, RP11-157L3.6, HNRNPA1, ANKRD34A,
PLD6, AC073415.2, CTD-3199J23.6, SOCS2, RNASEH1P2, EPOP, EIF4EBP1, HTR6, PHGDH, RP11-360D2.2, C2CD4C, HTR2B, MEIOB, ETV4, RP11-810K23.9, LONP1, AC009477.7, PGBDF, RP11-846F4.11, CDC42EP5, RP11-1E1.2, NME4, MID1IP1, RP11-459D22.1, RP11-256K7.1,
RP13-258O15.1, PRR14, AARD, GNG8, CLIC4P2, DKKL1, GLI1, RP5-935K16.2, SATB1, YARS1, RP11-746P2.5, FLYWCH2, ISCA1P4, CTF1, CBX4, ASNS, UBTFL10, RP11-502M1.1, GPHA2, RP11-30P6.1, HNRNPA1P8, RP11-578F21.10, RPL5P9, CTB-14A14.2, OR7E154P,
RP11-666A1.4, GOT1, RPLP0P1, CHAC1, FBP2, AARS1, HOXB6, SINHCAFP2, RPL12P49, SUMO2P12, SGCZ, CBX8, SEPTIN14P21, RP11-23J9.6, PHKA1, AP000619.6, C17orf100, FGFBP3, RP11-810K23.10, SNX18P5, HNRNPA1P67, RP11-562I5.2, HOXB2, RSU1, AC138028.1,
SUMO2P20, INHBE, G6PC3, NPRL3, COX7A2P1, CNNM1, ATF5, SIGMAR1, TWF1P1, LATS2, GJA3, CAMK4, TIMM44, ABL1, ISL2, SPATA45, RPL9P28, SLC7A1, HNRNPA0, CFH, CSF2RBP1, CAP2, FHL3, HOXC8, RP11-34H11.3,
C19orf73, TEX15, ACTG1P22, ITPRIPL1, SKIDA1, AC010468.1, RSAD1, RP11-618M23.1, PCOLCE, RAB34, GSK3A, BTF3P4, SSBP4, CRTAP, EWSR1, RBM17P4, RP11-206L10.17, RP11-120B7.1, DAZAP1, GNPNAT1, SHMT2, Z69890.1, BTG1P1, ARMC9, PFN4,
TMEM268, DLX1, LIX1L, RP11-104G3.2, AL355480.3, HNRNPCP6, TERF1P4, RP11-79D8.2, RP11-677M14.5, AC087350.1, RP11-578F21.9, SNRPGP4, TMEM183AP1, PFN1, CTD-2643K12.1, HOXC13, RP11-10K17.3, CTD-2021A8.3, RCOR2, RP11-114F3.5, AC142525.1, TMUB1, RP11-543P15.1, CBX6, ERP29,
ESS2, SLC39A3, COX7BP1, DND1P1, GARS1, AF131216.1, ZBED3, CDRT15P10, GZMM, SEPTIN14P4, RTN2, HSPA9, RP11-589M4.4, VIM, RANP2, DLX2, MAPK12, CERS1, SSX5, HBQ1, PIERCE2, BAHCC1, NELL2, KXD1, SGTA
